Organism: Homo sapiens
Source: Enrichr library Rare Diseases AutoRIF Gene Lists
Set type: genes associated with a disease
Resource: https://amp.pharm.mssm.edu/geneshot/

Genes (32):
- ABO (ABO, alpha 1-3-N-acetylgalactosaminyltransferase and alpha 1-3-galactosyltransferase)
- ARC (activity regulated cytoskeleton associated protein)
- BCR (BCR activator of RhoGEF and GTPase)
- C3 (complement C3)
- CD14 (CD14 molecule)
- CFP (complement factor properdin)
- CIC (capicua transcriptional repressor)
- CNP (2',3'-cyclic nucleotide 3' phosphodiesterase)
- CRP (C-reactive protein)
- DR1 (down-regulator of transcription 1)
- DTNB (dystrobrevin beta)
- ERG (ETS transcription factor ERG)
- FCGR3B (Fc gamma receptor IIIb)
- FGF2 (fibroblast growth factor 2)
- GPI (glucose-6-phosphate isomerase)
- HLA-A (major histocompatibility complex, class I, A)
- HLA-B (major histocompatibility complex, class I, B)
- HLA-C (major histocompatibility complex, class I, C)
- HLA-DRA (major histocompatibility complex, class II, DR alpha)
- IL10 (interleukin 10)
- IL6 (interleukin 6)
- KIT (KIT proto-oncogene, receptor tyrosine kinase)
- LGALS1 (galectin 1)
- POLE (DNA polymerase epsilon, catalytic subunit)
- POMC (proopiomelanocortin)
- PVR (PVR cell adhesion molecule)
- REN (renin)
- RLF (RLF zinc finger)
- SRI (sorcin)
- TNF (tumor necrosis factor)
- TST (thiosulfate sulfurtransferase)
- VEGFA (vascular endothelial growth factor A)

Gene set: Eales disease
